Gene group: Cytoplasmic translation initiation factors (TLNF-CIF)
Species: Drosophila melanogaster
Database: FlyBase gene groups
Identifier: FBgg0000573
Parent terms: subgroup of Cytoplasmic translation factors (TLNF-C)

Members (41):
- eIF1 (eukaryotic translation initiation factor 1)
- eIF1A (eukaryotic translation initiation factor 1A)
- eIF2alpha (eukaryotic translation initiation factor 2 subunit alpha)
- eIF2Balpha (eukaryotic translation initiation factor 2B subunit alpha)
- eIF2Bbeta (eukaryotic translation initiation factor 2B subunit beta)
- eIF2Bdelta (eukaryotic translation initiation factor 2B subunit delta)
- eIF2Bepsilon (eukaryotic translation initiation factor 2B subunit epsilon)
- eIF2beta (eukaryotic translation initiation factor 2 subunit beta)
- eIF2Bgamma (eukaryotic translation initiation factor 2B subunit gamma)
- eIF2gamma (eukaryotic translation initiation factor 2 subunit gamma)
- eIF3a (eukaryotic translation initiation factor 3 subunit a)
- eIF3b (eukaryotic translation initiation factor 3 subunit b)
- eIF3c (eukaryotic translation initiation factor 3 subunit c)
- eIF3d1 (eukaryotic translation initiation factor 3 subunit d1)
- eIF3d2 (eukaryotic translation initiation factor 3 subunit d2)
- eIF3e (eukaryotic translation initiation factor 3 subunit e)
- eIF3f1 (eukaryotic translation initiation factor 3 subunit f1)
- eIF3f2 (eukaryotic translation initiation factor 3 subunit f2)
- eIF3g1 (eukaryotic translation initiation factor 3 subunit g1)
- eIF3g2 (eukaryotic translation initiation factor 3 subunit g2)
- eIF3h (eukaryotic translation initiation factor 3 subunit h)
- eIF3i (eukaryotic translation initiation factor 3 subunit i)
- eIF3j (eukaryotic translation initiation factor 3 subunit j)
- eIF3k (eukaryotic translation initiation factor 3 subunit k)
- eIF3l (eukaryotic translation initiation factor 3 subunit l)
- eIF3m (eukaryotic translation initiation factor 3 subunit m)
- eIF4A (eukaryotic translation initiation factor 4A)
- eIF4B (eukaryotic translation initiation factor 4B)
- eIF4E1 (eukaryotic translation initiation factor 4E1)
- eIF4E3 (eukaryotic translation initiation factor 4E3)
- eIF4E4 (eukaryotic translation initiation factor 4E4)
- eIF4E5 (eukaryotic translation initiation factor 4E5)
- eIF4E6 (eukaryotic translation initiation factor 4E6)
- eIF4E7 (eukaryotic translation initiation factor 4E7)
- eIF4EHP (eukaryotic translation initiation factor 4E homologous protein)
- eIF4G1 (eukaryotic translation initiation factor 4G1)
- eIF4G2 (eukaryotic translation initiation factor 4G2)
- eIF4H1 (eukaryotic translation initiation factor 4H1)
- eIF4H2 (eukaryotic translation initiation factor 4H2)
- eIF5 (eukaryotic translation initiation factor 5)
- eIF5B (eukaryotic translation initiation factor 5B)
